Organism: Homo sapiens
Source: miEAA, GO Annotations indirect mature

microRNAs (278):
hsa-let-7a-5p, hsa-let-7b-5p, hsa-let-7c-5p, hsa-let-7d-5p, hsa-let-7e-5p, hsa-let-7f-5p, hsa-let-7g-5p, hsa-let-7i-5p, hsa-miR-1-3p, hsa-miR-106a-3p, hsa-miR-10a-5p, hsa-miR-10b-5p, hsa-miR-1180-3p, hsa-miR-1205, hsa-miR-1207-5p, hsa-miR-122-5p, hsa-miR-1229-3p, hsa-miR-1233-5p, hsa-miR-1237-5p, hsa-miR-124-3p, hsa-miR-1249-5p, hsa-miR-1260b, hsa-miR-1268a, hsa-miR-1273h-5p, hsa-miR-129-5p,
hsa-miR-1296-5p, hsa-miR-1297, hsa-miR-1304-3p, hsa-miR-130a-3p, hsa-miR-130b-3p, hsa-miR-1321, hsa-miR-1324, hsa-miR-134-5p, hsa-miR-1343-3p, hsa-miR-138-5p, hsa-miR-149-3p, hsa-miR-149-5p, hsa-miR-155-5p, hsa-miR-15a-5p, hsa-miR-15b-5p, hsa-miR-16-5p, hsa-miR-17-3p, hsa-miR-186-5p, hsa-miR-1909-3p, hsa-miR-1910-3p, hsa-miR-193b-3p, hsa-miR-194-3p, hsa-miR-195-5p, hsa-miR-196a-5p, hsa-miR-196b-5p,
hsa-miR-1976, hsa-miR-199a-5p, hsa-miR-199b-5p, hsa-miR-200c-5p, hsa-miR-202-3p, hsa-miR-203a-5p, hsa-miR-218-5p, hsa-miR-2355-3p, hsa-miR-23a-5p, hsa-miR-23b-5p, hsa-miR-24-3p, hsa-miR-2682-5p, hsa-miR-26a-5p, hsa-miR-26b-5p, hsa-miR-296-5p, hsa-miR-301a-3p, hsa-miR-301b-3p, hsa-miR-30a-5p, hsa-miR-30b-3p, hsa-miR-30c-1-3p, hsa-miR-30c-2-3p, hsa-miR-3116, hsa-miR-3118, hsa-miR-3122, hsa-miR-3126-5p,
hsa-miR-3135b, hsa-miR-3144-5p, hsa-miR-3164, hsa-miR-3191-3p, hsa-miR-320a-3p, hsa-miR-324-3p, hsa-miR-324-5p, hsa-miR-328-3p, hsa-miR-331-3p, hsa-miR-338-3p, hsa-miR-339-5p, hsa-miR-34a-5p, hsa-miR-34b-5p, hsa-miR-3613-3p, hsa-miR-3622b-5p, hsa-miR-3652, hsa-miR-3657, hsa-miR-3663-5p, hsa-miR-3665, hsa-miR-3666, hsa-miR-3672, hsa-miR-3689a-3p, hsa-miR-3689b-3p, hsa-miR-3689c, hsa-miR-3689d,
hsa-miR-378a-5p, hsa-miR-381-5p, hsa-miR-3913-5p, hsa-miR-421, hsa-miR-423-3p, hsa-miR-424-5p, hsa-miR-4258, hsa-miR-4266, hsa-miR-4270, hsa-miR-4279, hsa-miR-4284, hsa-miR-4295, hsa-miR-4302, hsa-miR-4310, hsa-miR-4422, hsa-miR-4423-5p, hsa-miR-4430, hsa-miR-4441, hsa-miR-4456, hsa-miR-4458, hsa-miR-4465, hsa-miR-4485-5p, hsa-miR-4488, hsa-miR-449c-5p, hsa-miR-4500,
hsa-miR-4501, hsa-miR-4505, hsa-miR-450a-1-3p, hsa-miR-4510, hsa-miR-4519, hsa-miR-4524a-3p, hsa-miR-454-3p, hsa-miR-455-3p, hsa-miR-4633-5p, hsa-miR-4640-5p, hsa-miR-4646-3p, hsa-miR-4652-5p, hsa-miR-4668-5p, hsa-miR-4669, hsa-miR-4676-5p, hsa-miR-4694-5p, hsa-miR-4695-5p, hsa-miR-4697-5p, hsa-miR-4709-5p, hsa-miR-4722-3p, hsa-miR-4726-5p, hsa-miR-4728-5p, hsa-miR-4736, hsa-miR-4739, hsa-miR-4747-5p,
hsa-miR-4750-5p, hsa-miR-4756-5p, hsa-miR-4763-3p, hsa-miR-4772-3p, hsa-miR-4777-3p, hsa-miR-4779, hsa-miR-4785, hsa-miR-484, hsa-miR-486-3p, hsa-miR-487a-5p, hsa-miR-487b-5p, hsa-miR-497-5p, hsa-miR-504-3p, hsa-miR-505-3p, hsa-miR-505-5p, hsa-miR-5196-5p, hsa-miR-5197-5p, hsa-miR-532-5p, hsa-miR-541-3p, hsa-miR-548aa, hsa-miR-548ac, hsa-miR-548ap-3p, hsa-miR-548bb-3p, hsa-miR-548d-3p, hsa-miR-548e-5p,
hsa-miR-548h-3p, hsa-miR-548t-3p, hsa-miR-548z, hsa-miR-550a-3p, hsa-miR-5693, hsa-miR-575, hsa-miR-5787, hsa-miR-607, hsa-miR-6081, hsa-miR-6089, hsa-miR-6127, hsa-miR-6129, hsa-miR-6130, hsa-miR-6132, hsa-miR-6133, hsa-miR-6134, hsa-miR-615-3p, hsa-miR-6499-5p, hsa-miR-6501-5p, hsa-miR-6508-3p, hsa-miR-6511a-5p, hsa-miR-6513-3p, hsa-miR-6513-5p, hsa-miR-6515-5p, hsa-miR-652-3p,
hsa-miR-654-5p, hsa-miR-661, hsa-miR-6715b-3p, hsa-miR-6721-5p, hsa-miR-6722-3p, hsa-miR-6727-3p, hsa-miR-6731-5p, hsa-miR-6742-3p, hsa-miR-6747-3p, hsa-miR-6750-5p, hsa-miR-6751-5p, hsa-miR-6752-5p, hsa-miR-6754-5p, hsa-miR-6757-5p, hsa-miR-676-3p, hsa-miR-6769a-5p, hsa-miR-6769b-5p, hsa-miR-6778-5p, hsa-miR-6779-5p, hsa-miR-6780a-5p, hsa-miR-6783-3p, hsa-miR-6785-5p, hsa-miR-6788-5p, hsa-miR-6797-5p, hsa-miR-6799-5p,
hsa-miR-6803-5p, hsa-miR-6806-5p, hsa-miR-6808-3p, hsa-miR-6808-5p, hsa-miR-6810-5p, hsa-miR-6812-3p, hsa-miR-6820-3p, hsa-miR-6822-5p, hsa-miR-6828-5p, hsa-miR-6835-5p, hsa-miR-6836-5p, hsa-miR-6838-5p, hsa-miR-6842-3p, hsa-miR-6842-5p, hsa-miR-6846-3p, hsa-miR-6846-5p, hsa-miR-6848-5p, hsa-miR-6851-5p, hsa-miR-6852-5p, hsa-miR-6859-3p, hsa-miR-6864-3p, hsa-miR-6867-5p, hsa-miR-6875-5p, hsa-miR-6878-5p, hsa-miR-6880-5p,
hsa-miR-6883-5p, hsa-miR-6890-3p, hsa-miR-6893-5p, hsa-miR-7-5p, hsa-miR-7106-5p, hsa-miR-7110-5p, hsa-miR-7113-5p, hsa-miR-7157-5p, hsa-miR-744-3p, hsa-miR-744-5p, hsa-miR-765, hsa-miR-7704, hsa-miR-7845-5p, hsa-miR-7847-3p, hsa-miR-7973, hsa-miR-7977, hsa-miR-8055, hsa-miR-8057, hsa-miR-8062, hsa-miR-8085, hsa-miR-887-5p, hsa-miR-92a-2-5p, hsa-miR-92a-3p, hsa-miR-93-5p, hsa-miR-939-3p,
hsa-miR-940, hsa-miR-98-5p, hsa-miR-99a-3p

microRNA set: RNA polymerase II, core complex (GO:0005665)
